Compound: acetazolamide
Species: Homo sapiens
Database: DSigDB
Evidence: approved drug, ChEMBL activity

Targets (3):
- AQP4 (aquaporin 4)
- MMP12 (matrix metallopeptidase 12)
- MMP2 (matrix metallopeptidase 2)
